# complement factor b deficiency

Organism: Homo sapiens
Source: GenCC gene-disease validity submissions

Genes (1):
- CFB (complement factor B): moderate (autosomal recessive, Ambry Genetics)

Identifier: MONDO:0014255
